Organism: Danio rerio
Source: Alliance of Genome Resources disease annotations
Evidence codes: IEA electronic annotation

Associated genes (1):
- kcnn2 (potassium calcium-activated channel subfamily N member 2): implicated via orthology, IEA based on KCNN2 (Hsa)

Disease: myoclonic dystonia 34
A dystonia characterized by childhood-onset dystonia primarily involving the hands and neck, with a fast tremor with superimposed myoclonus that has material basis in heterozygous mutation in the KCNN2 gene on chromosome 5q22.
Identifier: DOID:0060957
Synonyms: DYT34
Parent terms: is a autosomal dominant disease; is a myoclonic dystonia
